Gene set: dental follicle
Species: Homo sapiens
Database: Harmonizome dataset TISSUES Text-mining Tissue Protein Expression Evidence Scores
Description: The structure within the developing alveolar bone of the jaws enclosing the tooth germ. (BRENDA Tissue and Enzyme Source Ontology, BTO_0000337)
Set type: tissue
Association: protein-tissue associations from automated text-mining of biomedical literature
Measurement: association by text-mining

Genes (127):
IBSP, HACD1, CSF1, RUNX2, BGLAP, BTBD16, TNFRSF11B, ADAM28, ALPG, ALPL, ALPP, FAM20A, CEMP1, BMP2, TNN, SPP1, TNFSF11, IL1A, BMP3, DLX5, DLX3, SP7, NR4A3, PTHLH, SPON1,
BMP6, ZBTB16, DSPP, SEMA3A, SFRP1, ACP3, MCM2, BMP8A, AMBN, EGFL6, DACT3, DACT2, CCL2, NES, CNDP2, AMELY, AMELX, CEBPZ, WIF1, ODAM, DACT1, ASPN, AMTN, BMP4, MSX1,
SPARC, GDF5, OSR2, NOTCH1, NTN4, ARPP21, THY1, P2RY14, GDF7, MCM7, BGN, SIX1, NELL1, PTH1R, ACP5, SEMA3B, PLS3, NRTN, ATG7, BARX1, DSTN, NANOG, MMP8, LTBP3, ORM1,
MCAM, WNT3A, IL1R1, LTBP2, FN1, HEBP1, NOG, PSAT1, TRPM5, SIX5, PCNA, MSX2, NFIC, CRABP1, LEF1, WNT3, TRPM4, KLF9, BMP7, GDNF, SIX4, DCSTAMP, TSC22D3, ATG12, BMP5,
GDF2, TGFB1, DKK1, POSTN, GOLPH3, ALDH1A2, OMD, SRMS, SDC1, STMN2, MRAP, TIMP2, VCAN, SEMA3F, CSF1R, ASXL1, PROM1, PRKAR2B, LAMP1, DLD, SIX2, WNT2, THBS2, NFKB1, ATF2,
ARNT, DVL1
